Gene set: PMC7299312-pgen.1008601.s017.xlsx-Endo I DM DE association-Unnamed 13 DMPK
Species: Homo sapiens
Database: Enrichr library Rummagene kinases
Study: PMC7299312
Set type: gene sets mined from supplementary tables of open-access papers
Resource: https://rummagene.com/

Genes (57):
- COL11A2 (collagen type XI alpha 2 chain)
- TEX26 (testis expressed 26)
- RAB11FIP3 (RAB11 family interacting protein 3)
- TMEM161B (transmembrane protein 161B)
- BEX2 (brain expressed X-linked 2)
- RPTOR (regulatory associated protein of MTOR complex 1)
- ROBO1 (roundabout guidance receptor 1)
- RB1 (RB transcriptional corepressor 1)
- SNURF (SNRPN upstream open reading frame)
- KIFC1 (kinesin family member C1)
- CRISP2 (cysteine rich secretory protein 2)
- PCDHGA8 (protocadherin gamma subfamily A, 8)
- VWA3B (von Willebrand factor A domain containing 3B)
- CTNNA2 (catenin alpha 2)
- WDR59 (WD repeat domain 59)
- UBE2N (ubiquitin conjugating enzyme E2 N)
- UNC13C (unc-13 homolog C)
- WFDC10B (WAP four-disulfide core domain 10B)
- SRSF10 (serine and arginine rich splicing factor 10)
- CYP26C1 (cytochrome P450 family 26 subfamily C member 1)
- WFDC10A (WAP four-disulfide core domain 10A)
- GRIK1 (glutamate ionotropic receptor kainate type subunit 1)
- CRYBA1 (crystallin beta A1)
- PCDHB16 (protocadherin beta 16)
- ZNF827 (zinc finger protein 827)
- CYBB (cytochrome b-245 beta chain)
- NOS1 (nitric oxide synthase 1)
- PFDN2 (prefoldin subunit 2)
- IQGAP2 (IQ motif containing GTPase activating protein 2)
- PAX3 (paired box 3)
- LOXHD1 (lipoxygenase homology PLAT domains 1)
- HELQ (helicase, POLQ like)
- ACTL9 (actin like 9)
- COPS7A (COP9 signalosome subunit 7A)
- PCDH17 (protocadherin 17)
- STK26 (serine/threonine kinase 26)
- PCNX4 (pecanex 4)
- MAGED2 (MAGE family member D2)
- CSTF3 (cleavage stimulation factor subunit 3)
- KRT222 (keratin 222)
- KAZN (kazrin, periplakin interacting protein)
- SLC17A1 (solute carrier family 17 member 1)
- ALLC (allantoicase)
- PLCG2 (phospholipase C gamma 2)
- BEX1 (brain expressed X-linked 1)
- SLIT3 (slit guidance ligand 3)
- PLEKHA7 (pleckstrin homology domain containing A7)
- PPP4R3A (protein phosphatase 4 regulatory subunit 3A)
- TFAP2A (transcription factor AP-2 alpha)
- SNRPN (small nuclear ribonucleoprotein polypeptide N)
- CSGALNACT1 (chondroitin sulfate N-acetylgalactosaminyltransferase 1)
- UBE2NL (ubiquitin conjugating enzyme E2 N like (gene/pseudogene))
- SULT6B1 (sulfotransferase family 6B member 1)
- KCNQ5 (potassium voltage-gated channel subfamily Q member 5)
- EZR (ezrin)
- THSD7B (thrombospondin type 1 domain containing 7B)
- RGS12 (regulator of G protein signaling 12)
